regulation of B cell differentiation
Rattus norvegicus, Gene Ontology annotations

Any process that modulates the frequency, rate or extent of B cell differentiation.

Identifier: GO:0045577
Synonyms: regulation of B lymphocyte differentiation; regulation of B-cell differentiation; regulation of B-lymphocyte differentiation
Parent terms: is a regulation of lymphocyte differentiation; is a regulation of B cell activation
Regulates: regulates B cell differentiation
Child terms with annotated genes: negative regulation of B cell differentiation (4); positive regulation of B cell differentiation (19); regulation of plasma cell differentiation (4)
Aspect: biological process
Evidence codes: IEA electronic annotation; ISO sequence orthology; ISS sequence or structural similarity

Genes annotated directly (7):
- Tlr9 (toll-like receptor 9): involved in, IEA; ISO
- Il4i1 (interleukin 4 induced 1): involved in, ISO
- Slamf8 (SLAM family member 8): involved in, ISO
- Zfp36l2 (zinc finger protein 36, C3H type-like 2): involved in, IEA; ISO
- Nfam1 (NFAT activating protein with ITAM motif 1): acts upstream of or within, ISO | involved in, IEA
- Zfp36l1 (zinc finger protein 36, C3H type-like 1): involved in, ISS; ISO
- Ikzf3 (IKAROS family zinc finger 3): involved in, IEA; ISO

Genes annotated directly: acts upstream of or within, ISO (5):
- Card11 (caspase recruitment domain family, member 11)
- Cd24 (CD24 molecule)
- Cyld (CYLD lysine 63 deubiquitinase)
- Mir150 (microRNA 150)
- Ptpn6 (protein tyrosine phosphatase, non-receptor type 6)

Shown not to apply (1):
- Ankle1 (ankyrin repeat and LEM domain containing 1): involved in, ISO

Further genes annotated to more specific terms (23):
Il7 Cd27 Il10 Atp11c Il2 Stat5b Pcid2 Hmgb3 Mmp14 Syk Sfrp1 Ddrgk1 Il2rg Id2 Stat5a Xbp1 Flt3 Ppp2r3c Spi1 Inpp5d Nckap1l Prdm1 Bad
